CDP-diacylglycerol biosynthetic process
Homo sapiens, Gene Ontology annotations

The chemical reactions and pathways resulting in the formation of CDP-diacylglycerol, CDP-1,2-diacylglycerol, a substance composed of diacylglycerol in glycosidic linkage with cytidine diphosphate.

Identifier: GO:0016024
Synonyms: CDP-diacylglycerol anabolism; CDP-diacylglycerol biosynthesis; CDP-diacylglycerol formation; CDP-diacylglycerol synthesis
Parent terms: is a CDP-diacylglycerol metabolic process; is a glycerophospholipid biosynthetic process
Aspect: biological process
Evidence codes: IBA biological aspect of ancestor; IDA direct assay; IEA electronic annotation; ISS sequence or structural similarity

Genes annotated directly (3):
- CDS1 (CDP-diacylglycerol synthase 1): acts upstream of or within, IDA PMID:8863531 | involved in, IDA PMID:25375833; IDA PMID:9407135; IBA; IEA
- CDS2 (CDP-diacylglycerol synthase 2): involved in, IDA PMID:25375833; IBA; IEA
- TAMM41 (TAM41 mitochondrial translocator assembly and maintenance homolog): involved in, ISS; IBA; IEA

Genes annotated directly: involved in, IEA (10):
GPAT3, GPAT4, LCLAT1, AGPAT1, AGPAT5, GPAT2, AGPAT2, AGPAT3, AGPAT4, GPAM
